Organism: Xenopus laevis
Source: Alliance of Genome Resources disease annotations
Evidence codes: IEA electronic annotation

Associated genes (1):
- cfap300.L (cilia and flagella associated protein 300 L homeolog): implicated via orthology, IEA based on CFAP300 (Hsa)

Disease: primary ciliary dyskinesia 38
A primary ciliary dyskinesia characterized by significant loss of both the inner and outer dynein arms, chronic airway disease, recurrent sinopulmonary infections, and laterality defects in about half of patients that has material basis in homozygous or compound heterozygous mutation in the CFAP300 gene on chromosome 11q22.1.
Identifier: DOID:0111852
Synonyms: CFAP300-RELATED CONDITION; CILD38; primary ciliary dyskinesia 38 with or without situs inversus
Parent terms: is a autosomal recessive disease; is a primary ciliary dyskinesia
